GO term: blood coagulation, fibrin clot formation
Species: Gallus gallus
Database: Gene Ontology annotations
Description: A protein activation cascade that contributes to blood coagulation and consists of the cascade of enzymatic reactions initiated by physical damage to the wall of a blood vessel, leading to the formation of a formation of a fibrin clot at the site of the injury. The process also includes numerous positive and negative regulatory events.
Identifier: GO:0072378
Parent terms: is a protein activation cascade; part of blood coagulation
Child terms with annotated genes: blood coagulation, intrinsic pathway (2); blood coagulation, common pathway (3)
Aspect: biological process
Evidence codes: IBA biological aspect of ancestor; IEA electronic annotation

Genes annotated directly (6):
- FGG (fibrinogen gamma chain): involved in, IBA; IEA
- THBS1 (thrombospondin 1): involved in, IEA
- F13B (coagulation factor XIII B chain): involved in, IEA
- FGB (fibrinogen beta chain): involved in, IEA; IBA
- F13A1 (coagulation factor XIII A chain): involved in, IBA; IEA
- FN1 (fibronectin 1): involved in, IEA

Further genes annotated to more specific terms (4):
FGA, FGL1B, GP5, GP9
